Gene list: ZFAT-AS1
Species: Homo sapiens
Database: Enrichr library lncHUB lncRNA Co-Expression
Set type: genes whose expression correlates most with the named gene across public RNA-seq samples
Resource: https://amp.pharm.mssm.edu/lnchub/

Genes (100):
- AGO2 (argonaute RISC catalytic component 2)
- ANKRD17 (ankyrin repeat domain 17)
- ANKRD44 (ankyrin repeat domain 44)
- ASAP1 (ArfGAP with SH3 domain, ankyrin repeat and PH domain 1)
- ASH1L (ASH1 like histone lysine methyltransferase)
- ASXL2 (ASXL transcriptional regulator 2)
- ATM (ATM serine/threonine kinase)
- ATP9B (ATPase phospholipid transporting 9B)
- BDP1 (BDP1 general transcription factor IIIB subunit)
- BIRC6 (baculoviral IAP repeat containing 6)
- BLTP3A (bridge-like lipid transfer protein family member 3A)
- C11orf65 (chromosome 11 open reading frame 65)
- CEP350 (centrosomal protein 350)
- CREB1 (cAMP responsive element binding protein 1)
- CSNK1G1 (casein kinase 1 gamma 1)
- CSNK2A3 (casein kinase 2 alpha 3)
- CUBN (cubilin)
- DDI2 (DDI proteasomal shuttling factor 2)
- DNAJC13 (DnaJ heat shock protein family (Hsp40) member C13)
- EPG5 (ectopic P-granules 5 autophagy tethering factor)
- ERCC6L2 (ERCC excision repair 6 like 2)
- EYA3 (EYA transcriptional coactivator and phosphatase 3)
- FANCM (FA complementation group M)
- GDAP2 (ganglioside induced differentiation associated protein 2)
- GEMIN5 (gem nuclear organelle associated protein 5)
- GIGYF2 (GRB10 interacting GYF protein 2)
- HELZ (helicase with zinc finger)
- HIPK3 (homeodomain interacting protein kinase 3)
- KIAA1328 (KIAA1328)
- MBD5 (methyl-CpG binding domain protein 5)
- MFAP3 (microfibril associated protein 3)
- MGA (MAX dimerization protein MGA)
- MSH3 (mutS homolog 3)
- MYO9A (myosin IXA)
- NBN (nibrin)
- NCOA2 (nuclear receptor coactivator 2)
- NEMP2 (nuclear envelope integral membrane protein 2)
- NPAT (nuclear protein, coactivator of histone transcription)
- NSD1 (nuclear receptor binding SET domain protein 1)
- NUP153 (nucleoporin 153)
- OCLM
- OSBPL8 (oxysterol binding protein like 8)
- PHF20L1 (PHD finger protein 20 like 1)
- PKD2L2 (polycystin 2 like 2, transient receptor potential cation channel)
- PMS2 (PMS1 homolog 2, mismatch repair system component)
- POLH (DNA polymerase eta)
- QSER1 (glutamine and serine rich 1)
- RAB3GAP2 (RAB3 GTPase activating non-catalytic protein subunit 2)
- RAPGEF6 (Rap guanine nucleotide exchange factor 6)
- RBM12B (RNA binding motif protein 12B)
- RBM27 (RNA binding motif protein 27)
- RNF111 (ring finger protein 111)
- RO60 (Ro60, Y RNA binding protein)
- SCAF11 (SR-related CTD associated factor 11)
- SMCR8 (SMCR8-C9orf72 complex subunit)
- SOS1 (SOS Ras/Rac guanine nucleotide exchange factor 1)
- STX17 (syntaxin 17)
- SWT1 (SWT1 RNA endoribonuclease homolog)
- TAF1L (TATA-box binding protein associated factor 1 like)
- TAF2 (TATA-box binding protein associated factor 2)
- TAS2R30 (taste 2 receptor member 30)
- TGFBRAP1 (transforming growth factor beta receptor associated protein 1)
- TMEM106A (transmembrane protein 106A)
- TMPPE (transmembrane protein with metallophosphoesterase domain)
- TOGARAM1 (TOG array regulator of axonemal microtubules 1)
- TRAF6 (TNF receptor associated factor 6)
- TRAPPC10 (trafficking protein particle complex subunit 10)
- TRIM44 (TRIM family member 44)
- TRIP12 (thyroid hormone receptor interactor 12)
- TSGA13 (testis specific 13)
- TSNAX-DISC1 (TSNAX-DISC1 readthrough (NMD candidate))
- UBE2W (ubiquitin conjugating enzyme E2 W)
- UBR5 (ubiquitin protein ligase E3 component n-recognin 5)
- UBXN2B (UBX domain protein 2B)
- USF3 (upstream transcription factor family member 3)
- USP24 (ubiquitin specific peptidase 24)
- VCPIP1 (valosin containing protein interacting protein 1)
- VPS13B (vacuolar protein sorting 13 homolog B)
- VPS26C (VPS26 endosomal protein sorting factor C)
- WASHC5 (WASH complex subunit 5)
- WDPCP (WD repeat containing planar cell polarity effector)
- YTHDF3 (YTH N6-methyladenosine RNA binding protein F3)
- ZBED6 (zinc finger BED-type containing 6)
- ZBTB44 (zinc finger and BTB domain containing 44)
- ZC3HAV1L (ZC3HAV1 like)
- ZFAT (zinc finger and AT-hook domain containing)
- ZFP91 (ZFP91 zinc finger protein, atypical E3 ubiquitin ligase)
- ZFP91-CNTF (ZFP91-CNTF readthrough (NMD candidate))
- ZFYVE26 (zinc finger FYVE-type containing 26)
- ZNF236 (zinc finger protein 236)
- ZNF407 (zinc finger protein 407)
- ZNF573 (zinc finger protein 573)
- ZNF611 (zinc finger protein 611)
- ZNF619 (zinc finger protein 619)
- ZNF623 (zinc finger protein 623)
- ZNF654 (zinc finger protein 654)
- ZNF805 (zinc finger protein 805)
- ZNF81 (zinc finger protein 81)
- ZSCAN20 (zinc finger and SCAN domain containing 20)
- ZXDA (zinc finger X-linked duplicated A)
